Nfe2 (nuclear factor, erythroid derived 2)
Mus musculus, TFLink, small-scale evidence

Targets (11):
- Abcc6 (ATP-binding cassette, sub-family C member 6): inferred by curator [TRRUST]; PMID 21281810, 29087512
- Epb42 (erythrocyte membrane protein band 4.2): inferred by curator [TRRUST]; PMID 10395794, 29087512
- Gcm2 (glial cells missing homolog 2): inferred by curator [TRRUST]; PMID 29087512, 22174410
- Hbb-b1 (hemoglobin, beta adult major chain): inferred by curator [TRRUST]; PMID 12672691, 18308612, 29087512, 17428799
- Hbb-b2 (hemoglobin, beta adult minor chain): inferred by curator [TRRUST]; PMID 14597626, 20236933, 29087512, 10891470
- Hbb-bh1 (hemoglobin Z, beta-like embryonic chain): inferred by curator [TRRUST]; PMID 14597626, 20236933, 29087512, 10891470
- Hbb-bs (hemoglobin, beta adult s chain): chromatin immunoprecipitation assay, inferred by curator [GTRD, TRRUST]; PMID 20236933, 29087512, 27924024
- Hmbs (hydroxymethylbilane synthase): inferred by curator [TRRUST]; PMID 2771941, 29087512
- Il2 (interleukin 2): inferred by curator [TRRUST]; PMID 10574923, 29087512
- Tnf (tumor necrosis factor): inferred by curator [TRRUST]; PMID 9826775, 29087512
- Tyms (thymidylate synthase): inferred by curator [TRRUST]; PMID 29087512, 8920981
